GO term: cellular response to mechanical stimulus
Species: Rattus norvegicus
Database: Gene Ontology annotations
Description: Any process that results in a change in state or activity of a cell (in terms of movement, secretion, enzyme production, gene expression, etc.) as a result of a mechanical stimulus.
Identifier: GO:0071260
Synonyms: cellular mechanical stimulus response
Parent terms: is a response to mechanical stimulus; is a cellular response to abiotic stimulus; is a cellular response to external stimulus
Aspect: biological process
Evidence codes: IBA biological aspect of ancestor; IDA direct assay; IEA electronic annotation; IEP expression pattern; IMP mutant phenotype; IPI physical interaction; ISO sequence orthology; ISS sequence or structural similarity

Genes annotated directly (90):
- Adam17 (ADAM metallopeptidase domain 17): involved in, IEP PMID:25820551
- Afap1 (actin filament associated protein 1): involved in, IEP PMID:12114187
- Agt (angiotensinogen): involved in, IEP PMID:21131638
- Akt1 (AKT serine/threonine kinase 1): involved in, IDA PMID:20042609
- Ang2 (angiogenin, ribonuclease A family, member 2): involved in, IEP PMID:19012730
- Aqp1 (aquaporin 1): involved in, ISS; ISO
- Arhgdia (Rho GDP dissociation inhibitor alpha): involved in, IMP PMID:18566890
- Atp1a1 (ATPase Na+/K+ transporting subunit alpha 1): involved in, IDA PMID:17458903
- Atp1a2 (ATPase Na+/K+ transporting subunit alpha 2): involved in, IEP PMID:16893515; IDA PMID:17458903
- Bmp2 (bone morphogenetic protein 2): involved in, IEP PMID:20877159
- Bmp4 (bone morphogenetic protein 4): involved in, IEP PMID:20877159
- Bmp6 (bone morphogenetic protein 6): involved in, IEP PMID:23198877
- Cav1 (caveolin 1): involved in, IDA PMID:20172952
- Col1a1 (collagen type I alpha 1 chain): involved in, IEP PMID:22615126; IEA; ISO
- Col2a1 (collagen type II alpha 1 chain): involved in, IEP PMID:19725071
- Ctnnb1 (catenin beta 1): involved in, IDA PMID:20042609
- Ctsb (cathepsin B): involved in, IEP PMID:18464888
- Cyba (cytochrome b-245 alpha chain): involved in, IEP PMID:16685209
- Cyp11b2 (cytochrome P450, family 11, subfamily b, polypeptide 2): involved in, IEP PMID:19478813
- Dag1 (dystroglycan 1): involved in, IMP PMID:18556591
- Ednra (endothelin receptor type A): involved in, IMP PMID:18320471
- Egfr (epidermal growth factor receptor): involved in, IEP PMID:20927110
- Egr1 (early growth response 1): involved in, IEP PMID:16998809
- Eng (endoglin): involved in, IEP PMID:22941949
- Enpp1 (ectonucleotide pyrophosphatase/phosphodiesterase 1): involved in, IEP PMID:24157151
- Erbb2 (erb-b2 receptor tyrosine kinase 2): involved in, IEP PMID:30813222
- Erbb3 (erb-b2 receptor tyrosine kinase 3): involved in, IEP PMID:30813222
- Erbb4 (erb-b2 receptor tyrosine kinase 4): involved in, IEP PMID:25820551
- F2 (coagulation factor II, thrombin): involved in, IEP PMID:22915765
- Fgf2 (fibroblast growth factor 2): involved in, IEP PMID:19012730
- Gclc (glutamate-cysteine ligase, catalytic subunit): involved in, IEP PMID:20054150
- Gja1 (gap junction protein, alpha 1): involved in, IEP PMID:10631100
- Got1 (glutamic-oxaloacetic transaminase 1): involved in, IDA PMID:26880260
- Gsk3b (glycogen synthase kinase 3 beta): involved in, IDA PMID:20042609
- Habp4 (hyaluronan binding protein 4): involved in, IDA PMID:15862299
- Hdac3 (histone deacetylase 3): involved in, IEP PMID:19261284
- Hdac4 (histone deacetylase 4): involved in, IEP PMID:19261284
- Hdac7 (histone deacetylase 7): involved in, IEP PMID:19261284
- Hif1a (hypoxia inducible factor 1 subunit alpha): involved in, IEP PMID:15183444
- Hsp90aa1 (heat shock protein 90 alpha family class A member 1): involved in, IEP PMID:25102054
- Igf1r (insulin-like growth factor 1 receptor): involved in, IEP PMID:21854769
- Igf2 (insulin-like growth factor 2): involved in, IEP PMID:20695079
- Il13 (interleukin 13): involved in, IEP PMID:18362439
- Il13ra2 (interleukin 13 receptor subunit alpha 2): involved in, IEP PMID:18362439
- Il18 (interleukin 18): involved in, IEP PMID:18320471
- Il1rl1 (interleukin 1 receptor-like 1): involved in, IEP PMID:17492053
- Il33 (interleukin 33): involved in, IEP PMID:17492053
- Itga2 (integrin subunit alpha 2): involved in, IEP PMID:12856576
- Itgb1 (integrin subunit beta 1): involved in, IEP PMID:19720043; IEA
- Itgb3 (integrin subunit beta 3): involved in, IEP PMID:12856576; IEA
- Kcnd2 (potassium voltage-gated channel subfamily D member 2): involved in, IEP PMID:17293496
- Kcnj2 (potassium inwardly-rectifying channel, subfamily J, member 2): involved in, IEP PMID:17293496
- Kcnj4 (potassium inwardly-rectifying channel, subfamily J, member 4): involved in, IEP PMID:17293496
- Kcnk4 (potassium two pore domain channel subfamily K member 4): involved in, ISS; IEA; ISO
- Ltbp1 (latent transforming growth factor beta binding protein 1): involved in, IEP PMID:9607192
- Mag (myelin-associated glycoprotein): involved in, IEP PMID:16140204
- Mir208a (microRNA 208a): acts upstream of or within, ISO | involved in, IEP PMID:24120154
- Mir21 (microRNA 21): involved in, IEP PMID:27798620
- Mir223 (microRNA 223): involved in, IEP PMID:23046980
- Mir499a (microRNA 499a): involved in, IEP PMID:26859150
- Mkx (mohawk homeobox): involved in, IMP PMID:27370800
- Mmp7 (matrix metallopeptidase 7): involved in, IEP PMID:20054150
- Mtpn (myotrophin): involved in, IEP PMID:12031792
- Myh9 (myosin, heavy chain 9): involved in, IEP PMID:8888698
- Nos1 (nitric oxide synthase 1): involved in, IMP PMID:23619128
- Nos3 (nitric oxide synthase 3): involved in, IMP PMID:19673940
- Nppa (natriuretic peptide A): involved in, IEP PMID:23617620
- Nppb (natriuretic peptide B): involved in, IEP PMID:21812548; IEP PMID:23617620
- Nrg1 (neuregulin 1): involved in, IEP PMID:25820551; IEP PMID:30813222
- Pde2a (phosphodiesterase 2A): involved in, ISS; ISO
- Pdgfb (platelet derived growth factor subunit B): involved in, IEP PMID:7653578
- Pecam1 (platelet and endothelial cell adhesion molecule 1): acts upstream of, ISO | involved in, ISO
- Phactr1 (phosphatase and actin regulator 1): involved in, IEP PMID:26098115
- Piezo1 (piezo-type mechanosensitive ion channel component 1): involved in, IBA
- Piezo2 (piezo-type mechanosensitive ion channel component 2): involved in, IBA
- Ptger4 (prostaglandin E receptor 4): involved in, ISS; ISO
- Ptgs2 (prostaglandin-endoperoxide synthase 2): involved in, IEP PMID:21051526
- Ptpn11 (protein tyrosine phosphatase, non-receptor type 11): acts upstream of, ISO | involved in, IPI with Ptk2 PMID:18757826
- Rac1 (Rac family small GTPase 1): involved in, IDA PMID:12105187
- Serpine1 (serpin family E member 1): involved in, IEP PMID:20054150
- Sftpa1 (surfactant protein A1): involved in, IEP PMID:12600831
- Sftpb (surfactant protein B): involved in, IEP PMID:12600831
- Sftpc (surfactant protein C): involved in, IEP PMID:12600831
- Slc2a1 (solute carrier family 2 member 1): involved in, IEP PMID:19918242
- Slc38a2 (solute carrier family 38, member 2): involved in, IEP PMID:15288886
- Sox9 (SRY-box transcription factor 9): involved in, ISS; IEA; ISO
- Tgfb1 (transforming growth factor, beta 1): involved in, IEP PMID:19012730; IEP PMID:24120154
- Tlr4 (toll-like receptor 4): involved in, IEP PMID:20202224; ISO
- Tmem150c (transmembrane protein 150C): involved in, ISS; IEA; ISO
- Vegfa (vascular endothelial growth factor A): involved in, IEP PMID:19012730

Genes annotated directly: involved in, ISO (29):
- Map3k1 (mitogen-activated protein kinase kinase kinase 1)
- Tlr5 (toll-like receptor 5)
- Bad (BCL2-associated agonist of cell death)
- Ripor2 (RHO family interacting cell polarization regulator 2)
- Gadd45a (growth arrest and DNA-damage-inducible, alpha)
- Il1b (interleukin 1 beta)
- Tmem87a (transmembrane protein 87A)
- Fas (Fas cell surface death receptor)
- Cradd (CARD and death domain containing adaptor protein)
- Tlr3 (toll-like receptor 3)
- Tlr8 (toll-like receptor 8)
- Casp8ap2 (caspase 8 associated protein 2)
- Tnfrsf8 (TNF receptor superfamily member 8)
- Tek (TEK receptor tyrosine kinase)
- Tnfrsf10b (TNF receptor superfamily member 10b)
- Chek1 (checkpoint kinase 1)
- Bak1 (BCL2-antagonist/killer 1)
- Ltbr (lymphotoxin beta receptor)
- Tnfrsf1a (TNF receptor superfamily member 1A)
- Mapk8 (mitogen-activated protein kinase 8)
- Mapk3 (mitogen activated protein kinase 3)
- Irf1 (interferon regulatory factor 1)
- Map2k4 (mitogen activated protein kinase kinase 4)
- Pax2 (paired box 2)
- Scx (scleraxis bHLH transcription factor)
- Casp1 (caspase 1)
- Nfkb1 (nuclear factor kappa B subunit 1)
- F11r (F11 receptor)
- Plec (plectin)

Genes annotated directly: acts upstream of or within, ISO (20):
Bag3, Cnn2, Mir101-2, Mir125b1, Mir125b2, Mir143, Mir148b, Mir154, Mir194-1, Mir194-2, Mir214, Mir26a1, Mir301a, Mir410, Mir652, Mir665, Mir760, Mir92a1, Mir92a2, Wnt11

Genes annotated directly: involved in, IEA; ISO (12):
Ankrd1, Bcl10, Bnip3, Casp2, Casp8, Cd40, Fadd, Map3k14, Map3k2, Myd88, Tlr7, Tnfsf14
